Set: cell-substrate adhesion
Species: Homo sapiens
Database: Harmonizome dataset GO Biological Process Annotations 2015
Description: The attachment of a cell to the underlying substrate via adhesion molecules. (Gene Ontology, GO_0031589)
Link: http://amigo.geneontology.org/amigo/term/GO:0031589
Set type: biological process

Genes (139):
- ABL1 (ABL proto-oncogene 1, non-receptor tyrosine kinase)
- ADAM15 (ADAM metallopeptidase domain 15)
- ADAM9 (ADAM metallopeptidase domain 9)
- ADAMTS12 (ADAM metallopeptidase with thrombospondin type 1 motif 12)
- ADAMTS13 (ADAM metallopeptidase with thrombospondin type 1 motif 13)
- AGT (angiotensinogen)
- AKIP1 (A-kinase interacting protein 1)
- ANGPT1 (angiopoietin 1)
- ANGPTL3 (angiopoietin like 3)
- ANTXR1 (ANTXR cell adhesion molecule 1)
- AXL (AXL receptor tyrosine kinase)
- BCAM (basal cell adhesion molecule (Lutheran blood group))
- BCL2L11 (BCL2 like 11)
- CCL21 (C-C motif chemokine ligand 21)
- CCN2 (cellular communication network factor 2)
- CD34 (CD34 molecule)
- CD44 (CD44 molecule (IN blood group))
- CD63 (CD63 molecule)
- CDK5 (cyclin dependent kinase 5)
- COL13A1 (collagen type XIII alpha 1 chain)
- COL17A1 (collagen type XVII alpha 1 chain)
- COL3A1 (collagen type III alpha 1 chain)
- COL5A3 (collagen type V alpha 3 chain)
- CORO1A (coronin 1A)
- CTNNB1 (catenin beta 1)
- CUZD1 (CUB and zona pellucida like domains 1)
- DAG1 (dystroglycan 1)
- DDR1 (discoidin domain receptor tyrosine kinase 1)
- DEFB118 (defensin beta 118)
- ECM2 (extracellular matrix protein 2)
- EDA (ectodysplasin A)
- EFNA1 (ephrin A1)
- EMP2 (epithelial membrane protein 2)
- EPB41L5 (erythrocyte membrane protein band 4.1 like 5)
- EPDR1 (ependymin related 1)
- EPHA1 (EPH receptor A1)
- EPHB1 (EPH receptor B1)
- EPHB3 (EPH receptor B3)
- FBLN5 (fibulin 5)
- FER (FER tyrosine kinase)
- FERMT2 (FERM domain containing kindlin 2)
- FERMT3 (FERM domain containing kindlin 3)
- FGA (fibrinogen alpha chain)
- FGB (fibrinogen beta chain)
- FGFRL1 (fibroblast growth factor receptor like 1)
- FGG (fibrinogen gamma chain)
- FN1 (fibronectin 1)
- FREM1 (FRAS1 related extracellular matrix 1)
- FZD4 (frizzled class receptor 4)
- FZD7 (frizzled class receptor 7)
- GAS6 (growth arrest specific 6)
- GP5 (glycoprotein V platelet)
- HOXD3 (homeobox D3)
- HPSE (heparanase)
- ILK (integrin linked kinase)
- ITGA1 (integrin subunit alpha 1)
- ITGA10 (integrin subunit alpha 10)
- ITGA11 (integrin subunit alpha 11)
- ITGA2 (integrin subunit alpha 2)
- ITGA2B (integrin subunit alpha 2b)
- ITGA3 (integrin subunit alpha 3)
- ITGA4 (integrin subunit alpha 4)
- ITGA5 (integrin subunit alpha 5)
- ITGA6 (integrin subunit alpha 6)
- ITGA7 (integrin subunit alpha 7)
- ITGA8 (integrin subunit alpha 8)
- ITGAL (integrin subunit alpha L)
- ITGAV (integrin subunit alpha V)
- ITGB1 (integrin subunit beta 1)
- ITGB1BP1 (integrin subunit beta 1 binding protein 1)
- ITGB2 (integrin subunit beta 2)
- ITGB3 (integrin subunit beta 3)
- ITGB4 (integrin subunit beta 4)
- ITGB5 (integrin subunit beta 5)
- ITGB6 (integrin subunit beta 6)
- ITGB7 (integrin subunit beta 7)
- ITGB8 (integrin subunit beta 8)
- JAM3 (junctional adhesion molecule 3)
- KIF14 (kinesin family member 14)
- LAMA5 (laminin subunit alpha 5)
- LAMB1 (laminin subunit beta 1)
- LAMC1 (laminin subunit gamma 1)
- LIMS1 (LIM zinc finger domain containing 1)
- LYPD3 (LY6/PLAUR domain containing 3)
- LYVE1 (lymphatic vessel endothelial hyaluronan receptor 1)
- MADCAM1 (mucosal vascular addressin cell adhesion molecule 1)
- MERTK (MER proto-oncogene, tyrosine kinase)
- MICALL2 (MICAL like 2)
- MKLN1 (muskelin 1)
- MUC4 (mucin 4, cell surface associated)
- MYO1G (myosin IG)
- NID1 (nidogen 1)
- NID2 (nidogen 2)
- NPNT (nephronectin)
- OTOA (otoancorin)
- PARVA (parvin alpha)
- PARVG (parvin gamma)
- PEAK1 (pseudopodium enriched atypical kinase 1)
- PKD1 (polycystin 1, transient receptor potential channel interacting)
- POPDC1 (popeye domain cAMP effector 1)
- PPARD (peroxisome proliferator activated receptor delta)
- PPFIA1 (PPFI scaffold protein A1)
- PPFIA2 (PPFI scaffold protein A2)
- PRKX (protein kinase cAMP-dependent X-linked catalytic subunit)
- PXN (paxillin)
- RAB1A (RAB1A, member RAS oncogene family)
- RAC1 (Rac family small GTPase 1)
- RADIL (Rap associating with DIL domain)
- RAPH1 (Ras association (RalGDS/AF-6) and pleckstrin homology domains 1)
- SGCE (sarcoglycan epsilon)
- SIGLEC1 (sialic acid binding Ig like lectin 1)
- SMAD6 (SMAD family member 6)
- SNED1 (sushi, nidogen and EGF like domains 1)
- SORBS1 (sorbin and SH3 domain containing 1)
- SORBS3 (sorbin and SH3 domain containing 3)
- SRC (SRC proto-oncogene, non-receptor tyrosine kinase)
- SRCIN1 (SRC kinase signaling inhibitor 1)
- SRF (serum response factor)
- SRGAP2 (SLIT-ROBO Rho GTPase activating protein 2)
- TECTA (tectorin alpha)
- TEK (TEK receptor tyrosine kinase)
- THBS3 (thrombospondin 3)
- TIAM1 (TIAM Rac1 associated GEF 1)
- TIMM10B (translocase of inner mitochondrial membrane 10B)
- TMEM8B (transmembrane protein 8B)
- TNFRSF12A (TNF receptor superfamily member 12A)
- TNN (tenascin N)
- TNXB (tenascin XB)
- TRPM7 (transient receptor potential cation channel subfamily M member 7)
- TSC1 (TSC complex subunit 1)
- TTYH1 (tweety family member 1)
- TYRO3 (TYRO3 protein tyrosine kinase)
- VAMP3 (vesicle associated membrane protein 3)
- VCAM1 (vascular cell adhesion molecule 1)
- VCL (vinculin)
- VTN (vitronectin)
- VWA2 (von Willebrand factor A domain containing 2)
- VWF (von Willebrand factor)
- ZYX (zyxin)
